positive regulation of mismatch repair (GO:0032425)
Mus musculus, miEAA, GO Annotations indirect mature

microRNAs (6):
mmu-miR-142a-3p, mmu-miR-212-3p, mmu-miR-216a-5p, mmu-miR-216b-5p, mmu-miR-290a-5p, mmu-miR-292a-5p
